Organism: Bos taurus
Source: Gene Ontology annotations
Aspect: molecular function
Evidence codes: IBA biological aspect of ancestor; IEA electronic annotation; ISS sequence or structural similarity

Genes annotated directly (1):
- ACLY: enables, IEA; ISS; IBA

GO term: ATP citrate synthase activity
Catalysis of the reaction: acetyl-CoA + ADP + H+ + oxaloacetate + phosphate = ATP + citrate + CoA.
Identifier: GO:0003878
Synonyms: ATP-citrate (pro-S)-lyase activity
Parent terms: is a acyltransferase activity, acyl groups converted into alkyl on transfer
